Organism: Homo sapiens
Source: miEAA, NPInter mature

microRNAs (10):
hsa-miR-151a-3p, hsa-miR-18a-3p, hsa-miR-18b-5p, hsa-miR-31-5p, hsa-miR-33a-3p, hsa-miR-33b-3p, hsa-miR-362-5p, hsa-miR-500b-5p, hsa-miR-532-3p, hsa-miR-7-2-3p

microRNA set: NONHSAG034845
